# intracellular glutamate homeostasis

Organism: Homo sapiens
Source: Gene Ontology annotations
Aspect: biological process
Evidence codes: IDA direct assay; IEA electronic annotation; IMP mutant phenotype; ISS sequence or structural similarity; TAS traceable author statement

A homeostatic process involved in the maintenance of a steady state level of glutamate within a cell.

Genes annotated directly (8):
- ACACB (acetyl-CoA carboxylase beta): involved in, IEA
- GLS (glutaminase): involved in, IMP PMID:30239721
- KCTD7 (potassium channel tetramerization domain containing 7): involved in, IMP PMID:27742667
- NAGS (N-acetylglutamate synthase): involved in, IDA (positively regulates urea cycle) PMID:21757002
- NR1H4 (nuclear receptor subfamily 1 group H member 4): acts upstream of positive effect, ISS (occurs in hepatocyte; part of cellular response to bile acid) PMID:21757002
- SLC1A2 (solute carrier family 1 member 2): involved in, TAS (occurs in hepatocyte) PMID:21757002
- SLC1A4 (solute carrier family 1 member 4): involved in, TAS (occurs in hepatocyte) PMID:21757002; IEA
- SLC1A5 (solute carrier family 1 member 5): involved in, TAS (occurs in hepatocyte) PMID:21757002; IEA

Identifier: GO:0090461
Synonyms: cellular glutamate homeostasis; glutamate homeostasis
Parent terms: is a intracellular amino acid homeostasis
